Regulator: Tceb2 (elongin B)
Species: Mus musculus
Database: RegNetwork

Targets (53):
Polr2l, Supt5, Wsb1, Polr2d, Neurl2, Ell, Cdk7, Ccnh, Mnat1, Socs1, Polr2e, Polr2b, Socs3, Vhl, Ccnt1, Hif3a, Polr2k, Nelfe, Atg3, Ndufa7, Ncbp2, Egln3, Polr2g, Polr2j, Ctdp1,
Polr2h, Hoxa10, Zer1, Nelfb, Socs2, Ncbp1, Asb4, Polr2f, Uqcc2, Rara, Gtf2h3, Hif1a, Ube2d1, Gtf2f2, Eloa, Ercc2, Epas1, Supt4a, Ercc3, Egln1, Eloc, Tcea1, Asb2, Nrbp1, Gtf2f1,
Gtf2h4, Nedd8, Polr2i
